Organism: Homo sapiens
Source: Enrichr library WikiPathway 2023 Human
Set type: genes taking part in a curated pathway
Resource: https://www.wikipathways.org/

Genes (9):
- AKR1A1 (aldo-keto reductase family 1 member A1)
- AKR1C1 (aldo-keto reductase family 1 member C1)
- AKR1C2 (aldo-keto reductase family 1 member C2)
- AKR1C3 (aldo-keto reductase family 1 member C3)
- AKR1C4 (aldo-keto reductase family 1 member C4)
- CYP1A1 (cytochrome P450 family 1 subfamily A member 1)
- CYP1B1 (cytochrome P450 family 1 subfamily B member 1)
- CYP3A4 (cytochrome P450 family 3 subfamily A member 4)
- EPHX1 (epoxide hydrolase 1)

Set: Benzo A Pyrene Metabolism WP696
